ELOA2 (Homo sapiens): relations recorded in curated interaction databases

ELOA2 interacts with ANKS3 (BioGRID) [PMID 33961781]; ANXA3 (BioGRID) [PMID 33961781]; ARK2N (BioGRID) [PMID 33961781]; AZU1 (BioGRID) [PMID 33961781]; BPI (BioGRID) [PMID 33961781]; CALCOCO2 (IntAct/BioGRID/HPRD) [PMID 16189514, 31515488]; CBX5 (IntAct/BioGRID/HPRD) [PMID 16189514]; CDK6 (IntAct/BioGRID) [PMID 22094256]; CEACAM8 (BioGRID) [PMID 33961781]; CEP70 (IntAct/BioGRID/HPRD) [PMID 16189514]; CHD2 (IntAct/BioGRID) [PMID 32296183]; COIL (IntAct/BioGRID/HPRD) [PMID 16713569]; CP (BioGRID) [PMID 33961781]; CTSG (BioGRID) [PMID 33961781]; DCAF5 (BioGRID) [PMID 33961781]; DMBT1 (BioGRID) [PMID 33961781]; DVL2 (IntAct/BioGRID/HPRD) [PMID 16189514, 31515488]; ELOB (BioGRID/HPRD) [PMID 10692460]; ELOC (BioGRID/HPRD) [PMID 10692460]; FGA (BioGRID) [PMID 33961781]; GCA (BioGRID) [PMID 33961781]; GOPC (BioGRID) [PMID 33961781]; HECW2 (BioGRID) [PMID 24163370]; HSF2BP (IntAct/BioGRID) [PMID 32296183]; IGHM (BioGRID) [PMID 33961781].
ELOA2 interacts with JCHAIN (BioGRID) [PMID 33961781]; JMJD4 (BioGRID) [PMID 33961781]; KRTAP4-12 (IntAct/BioGRID/HPRD) [PMID 16189514]; KXD1 (IntAct/BioGRID/HPRD) [PMID 16189514]; LCN2 (BioGRID) [PMID 33961781]; LCP1 (BioGRID) [PMID 33961781]; LTF (BioGRID) [PMID 33961781]; LYZ (BioGRID) [PMID 33961781]; MAEA (BioGRID) [PMID 33961781]; MNDA (BioGRID) [PMID 33961781]; MPO (BioGRID) [PMID 33961781]; NKAPD1 (IntAct/BioGRID) [PMID 32296183]; NR3C1 (BioGRID) [PMID 31182584]; POF1B (BioGRID) [PMID 33961781]; PPIA (BioGRID) [PMID 33961781]; PPIB (BioGRID) [PMID 33961781]; PRTN3 (BioGRID) [PMID 33961781]; RAD51D (BioGRID) [PMID 33961781]; RANBP10 (BioGRID) [PMID 33961781]; RNPS1 (IntAct/BioGRID) [PMID 32296183]; S100A9 (BioGRID) [PMID 33961781]; SERPINA1 (BioGRID) [PMID 33961781]; SERPINA3 (BioGRID) [PMID 33961781]; SERPINB1 (BioGRID) [PMID 33961781]; SOHLH2 (IntAct/BioGRID/HPRD) [PMID 16189514].
ELOA2 interacts with SREK1IP1 (IntAct/BioGRID) [PMID 32296183]; THNSL1 (BioGRID) [PMID 33961781]; TRAF2 (IntAct/BioGRID/HPRD) [PMID 16189514, 31515488]; TRIM37 (IntAct/BioGRID/HPRD) [PMID 16189514]; UBE2O (BioGRID) [PMID 33961781]; VHL (IntAct) [PMID 32814053]; XRCC2 (BioGRID) [PMID 33961781]; ZBTB43 (IntAct/BioGRID/HPRD) [PMID 16189514, 31515488]; ZCCHC10 (IntAct/BioGRID) [PMID 25416956]; ZMYND19 (BioGRID) [PMID 33961781]; ZNF138 (IntAct/BioGRID) [PMID 32296183]; ZNF165 (IntAct/BioGRID/HPRD) [PMID 16189514]; ZNF23 (IntAct/BioGRID) [PMID 32296183].